Organism: Homo sapiens
Source: Enrichr library Rummagene signatures
Set type: gene sets mined from supplementary tables of open-access papers
Resource: https://rummagene.com/

Labelled down (159):
A2M ACTL6A ADAMTS19 ARHGAP11A ATAD3A ATAD3B ATAD3C ATP13A3 ATPAF1 AURKA BASP1 BCLAF1 BIN1 BRINP3 BUB1B CCN1 CCNA2 CCNB2 CDC45 CDC7 CDCA3 CENPO CENPP CHORDC1 CIAO1
CIP2A CKAP2 CNDP2 COL11A1 COLEC12 COTL1 CUL1 CUL5 CYCS DACT2 DAG1 DCAF13 DHCR7 DISP1 DNAAF5 DPY19L1 DTL E2F8 ECT2 EGR1 EHBP1 EML4 ENOX1 EPAS1 EPHA3
ERO1B ESCO2 EVL EXOC5 EXOSC3 FABP5 FABP5P3 FAM110B FAM120A FBLN1 FGFR3 FIBIN FSTL1 GABRA5 GATA5 GNG2 GNPAT GNPTAB GRHL3 HBB HBD HBG1 HBG2 HBZ HMGB2
HNRNPA3 HNRNPH3 HS2ST1 IPO8 JARID2 KDM2B KIF15 KMT5A KNTC1 KPNA2 KPNB1 LAMA1 LIMA1 LIPG LMNB1 LSM6 LSP1 MAD2L1 MAT1A MCM6 MDK MELK METAP1 MSH6 MYCN
MYO10 NAA50 NACA NAF1 NASP NCKAP1 NEIL3 NT5C3B NUF2 NUP50 NUP58 ORC6 PALS1 PAPSS1 PARVA PARVB PDIA3 PID1 PITX2 PNN PREP PSMC3IP PTGFR PTP4A1 PTPN21
PXDN RBBP4 RIN3 RIOX1 SACS SCAF4 SEMA3C SF3B3 SFPQ SH3BP4 SH3GL3 SHISA2 SLC1A3 SLC35B4 SMARCAD1 SNAI2 SNAPC5 SNRPD3 SRSF3 STK39 TERF1 TKFC TMEFF2 TMEM108 TMEM132C
TMEM200A TMPRSS9 TOMM70 TOP2A TUBB2B TWIST1 UBA7 UXS1 WDFY2

Gene set: PMC2774277-pone.0007856.s004.xls-DOWN E10-E14-Unnamed 2
Study: PMC2774277
